# Imperforate anus

Organism: Homo sapiens
Source: Enrichr library Rare Diseases GeneRIF Gene Lists
Set type: genes associated with a disease
Resource: https://www.ncbi.nlm.nih.gov/gene/about-generif

Genes (37):
CASK, CDX1, CYP26A1, DACT1, DKK1, DKK4, EFNB2, EFTUD2, FGFR2, FOXF1, FREM1, GJA1, GJB2, GJD2, GLI2, GLI3, HCN3, KIF7, MECP2, MED12, MID1, MTHFR, OCLN, PDGFRA, PIGN,
PQBP1, PTF1A, SALL1, SALL4, SCN11A, SHH, SPINT2, TERF1, THOC6, TP63, UBR1, ZIC3
